Organism: Homo sapiens
Source: Harmonizome dataset Pathway Commons Protein-Protein Interactions
Set type: interacting protein
Association: protein-protein associations from low-throughput or high-throughput protein-protein interaction data
Measurement: association by data aggregation

Genes (210):
AAK1, ABCF1, ABL2, ACOX3, ACTB, ACTN4, ACVR1, ACVR1B, ACVR2B, ADAM28, ADCK1, ADK, AFF4, ALDOA, ALPK3, ANAPC5, ANAPC7, ANP32A, ANXA2, AP2A1, AP2B1, AP2M1, ARAF, ATAD3B, ATF2,
ATP5F1A, ATP5F1B, ATP5F1C, AURKA, AURKB, AZI2, BAK1, BMP2K, BMPR1A, BRAF, BRD3, BTK, C2CD5, CAD, CAMK2B, CAMK2D, CAMK2G, CAMKK2, CCNH, CCSER2, CDK1, CDK12, CDK2, CDK5, CDK7,
CDK9, CEP170B, CEP192, CLK1, CNTROB, COQ8A, CPAP, CSK, CSNK1A1, CSNK1D, CSNK1E, CSNK1G3, CSNK2A1, CSNK2A2, CSNK2B, DCK, DCTPP1, DDR1, DISC1, DOK1, DOK2, DYRK1A, EIF2AK1, EIF2AK4, EIF3J,
EIF4EBP1, EPHB1, EPHB2, EPHB4, FER, FGFR1, FGFR1OP2, FYN, G3BP1, GAK, GAPVD1, GFOD1, GFPT1, GRAMD1A, GRK5, GSK3A, GSK3B, HCK, HDAC6, HIPK1, HOMER3, HRNR, HSP90AB1, INPPL1, JAK1,
JAK2, KIT, LIMK1, LIMK2, LSM14A, LYN, MAP2K2, MAP3K11, MAP3K2, MAP3K3, MAP3K4, MAP4K2, MAP4K5, MAPK1, MAPK14, MAPK3, MAPK6, MAPK9, MARK2, MARK3, MARK4, MELK, MLLT1, MMS19, MNAT1,
MOB4, NCK2, NEK11, NEK9, NHSL3, NLK, NOTCH1, NQO2, NTRK1, OFD1, PAK4, PDE4A, PDHA1, PDPK1, PELI2, PIP4K2C, PKMYT1, PKN1, PKN3, PLK4, PRKAA1, PRKAB1, PRKAB2, PRKCA, PRKCB,
PRKCD, PRKCQ, PRKD2, PRKDC, PTK2, PTK2B, PTPN18, RABEP1, RABGEF1, RALGAPA1, RALGAPB, RIPK2, RPS6KA1, RPS6KA2, RPS6KA3, SACK1A, SACK1B, SEC16A, SHC1, SIK2, SIK3, SIKE1, SIRT7, SLK, SLMAP,
SPEG, SRC, SRRM2, SSB, STK16, STK4, STRIP1, STRN, STRN3, STRN4, SYK, TAB1, TANK, TAOK1, TAOK3, TBK1, TBKBP1, TEC, TESK2, TGFBR1, TMEM94, TMX1, TNFRSF14, TNIK, TNK1,
TNK2, TTN, TUBA1B, TYK2, UBC, ULK3, WEE1, YES1, YWHAB, YWHAG

Gene list: FRYL
FRY-like.  (NCBI Entrez Gene Database, 285527)
Link: http://www.ncbi.nlm.nih.gov/gene/285527
